CCDC154 (Homo sapiens): relations recorded in curated interaction databases

CCDC154 interacts with AP3B1 (IntAct/BioGRID) [PMID 27173435]; EAF1 (IntAct/BioGRID) [PMID 27173435]; ESR2 (BioGRID) [PMID 29509190]; NOLC1 (IntAct/BioGRID) [PMID 27173435]; PRC1 (BioGRID) [PMID 31586073].